Disease: Polyposis, Adenomatous Intestinal
Species: Homo sapiens
Database: DisGeNET, curated associations
UMLS: C2713442
Class: Disease or Syndrome

Associated genes (16):
- APC (APC regulator of Wnt signaling pathway): score 0.40; CTD; 11 papers
- AKT1 (AKT serine/threonine kinase 1): score 0.30; CTD; 1 papers
- CD44 (CD44 molecule (IN blood group)): score 0.30; CTD; 1 papers
- CYP26A1 (cytochrome P450 family 26 subfamily A member 1): score 0.30; CTD; 1 papers
- EGFR (epidermal growth factor receptor): score 0.30; CTD; 1 papers
- F5 (coagulation factor V): score 0.30; CTD; 1 papers
- FMO3 (flavin containing dimethylaniline monoxygenase 3): score 0.30; CTD; 1 papers
- ITIH4 (inter-alpha-trypsin inhibitor heavy chain 4): score 0.30; CTD; 1 papers
- MCC (MCC regulator of Wnt signaling pathway): score 0.30; CTD; 1 papers
- MSH3 (mutS homolog 3): score 0.30; CTD; 0 papers
- MUTYH (mutY DNA glycosylase): score 0.30; CTD; 1 papers
- NTHL1 (nth like DNA glycosylase 1): score 0.30; CTD; 1 papers
- PTGS2 (prostaglandin-endoperoxide synthase 2): score 0.30; CTD; 1 papers
- SOD2 (superoxide dismutase 2): score 0.30; CTD; 1 papers
- GREM1 (gremlin 1, DAN family BMP antagonist): score 0.30; CTD; 1 papers
- LRG1 (leucine rich alpha-2-glycoprotein 1): score 0.30; CTD; 1 papers
